acute pancreatitis
Mus musculus, Alliance of Genome Resources disease annotations

A pancreatitis that is characterized by inflammation of the pancreas over a short period of time and has symptoms of severe abdominal pain, nausea, vomiting, diarrhea, fever, and shock.

Identifier: DOID:2913
Parent terms: is a pancreatitis
Child terms with annotated genes: acute necrotizing pancreatitis (34)
Evidence codes: IEA electronic annotation

Associated genes (45):
- Il4 (interleukin 4): marker via orthology, IEA based on Il4 (Rno)
- Serpina1e (serine (or cysteine) peptidase inhibitor, clade A, member 1E): marker via orthology, IEA based on SERPINA1 (Hsa), Serpina1 (Rno)
- Irf9 (interferon regulatory factor 9): marker via orthology, IEA based on Irf9 (Rno)
- Jak1 (Janus kinase 1): marker via orthology, IEA based on Jak1 (Rno)
- Reg3a (regenerating islet-derived 3 alpha): implicated via orthology, IEA based on Reg3a (Rno)
- Serpina1d (serine (or cysteine) peptidase inhibitor, clade A, member 1D): marker via orthology, IEA based on SERPINA1 (Hsa), Serpina1 (Rno)
- Mir155 (microRNA 155): marker via orthology, IEA based on MIR155 (Hsa)
- Ednra (endothelin receptor type A): implicated via orthology, IEA based on Ednra (Rno)
- Trem1 (triggering receptor expressed on myeloid cells 1): implicated via orthology, IEA based on Trem1 (Rno)
- Hmgb1 (high mobility group box 1): implicated via orthology, IEA based on Hmgb1 (Rno)
- Mdm2 (MDM2 proto-oncogene): marker via orthology, IEA based on Mdm2 (Rno)
- Serpinc1 (serine (or cysteine) peptidase inhibitor, clade C (antithrombin), member 1): implicated via orthology, IEA based on SERPINC1 (Hsa)
- Atp2a2 (ATPase, Ca++ transporting, cardiac muscle, slow twitch 2): marker via orthology, IEA based on Atp2a2 (Rno)
- Serpina1b (serine (or cysteine) preptidase inhibitor, clade A, member 1B): marker via orthology, IEA based on SERPINA1 (Hsa), Serpina1 (Rno)
- Spink1 (serine peptidase inhibitor, Kazal type 1): implicated via orthology, IEA based on Spink1 (Rno)
- Tnf (tumor necrosis factor): marker via orthology, IEA based on Tnf (Rno)
- Gss (glutathione synthetase): marker via orthology, IEA based on Gss (Rno)
- F7 (coagulation factor VII): implicated via orthology, IEA based on F7 (Hsa)
- Reg1 (regenerating islet-derived 1): implicated via orthology, IEA based on Reg1a (Rno) | marker via orthology, IEA based on Reg1a (Rno)
- Il10 (interleukin 10): implicated via orthology, IEA based on IL10 (Hsa) | marker via orthology, IEA based on Il10 (Rno)
- Bcl2l1 (BCL2-like 1): marker via orthology, IEA based on Bcl2l1 (Rno)
- Tnfrsf1b (tumor necrosis factor receptor superfamily, member 1b): marker via orthology, IEA based on Tnfrsf1b (Rno)
- Kit (Kit proto-oncogene receptor tyrosine kinase): marker via orthology, IEA based on Kit (Rno)
- Reg3b (regenerating islet-derived 3 beta): marker via orthology, IEA based on Reg3b (Rno) | implicated via orthology, IEA based on Reg3b (Rno)
- Lep (leptin): marker via orthology, IEA based on Lep (Rno)
- Tnfrsf1a (tumor necrosis factor receptor superfamily, member 1a): marker via orthology, IEA based on Tnfrsf1a (Rno)
- Proc (protein C): implicated via orthology, IEA based on PROC (Hsa)
- Ptafr (platelet-activating factor receptor): implicated via orthology, IEA based on Ptafr (Rno)
- Procr (protein C receptor, endothelial): implicated via orthology, IEA based on Procr (Rno)
- Serping1 (serine (or cysteine) peptidase inhibitor, clade G, member 1): marker via orthology, IEA based on Serping1 (Rno)
- Birc5 (baculoviral IAP repeat-containing 5): marker via orthology, IEA based on Birc5 (Rno)
- Serpina1a (serine (or cysteine) peptidase inhibitor, clade A, member 1A): marker via orthology, IEA based on SERPINA1 (Hsa), Serpina1 (Rno)
- Cd163 (CD163 antigen): marker via orthology, IEA based on CD163 (Hsa)
- Kras (Kras proto-oncogene, GTPase): marker via orthology, IEA based on Kras (Rno)
- Icam1 (intercellular adhesion molecule 1): implicated via orthology, IEA based on Icam1 (Rno)
- Hspa5 (heat shock protein family A (Hsp70) member 5): marker via orthology, IEA based on Hspa5 (Rno)
- Serpinf1 (serine (or cysteine) peptidase inhibitor, clade F, member 1): marker via orthology, IEA based on Serpinf1 (Rno)
- Cdkn1a (cyclin dependent kinase inhibitor 1A): marker via orthology, IEA based on Cdkn1a (Rno)
- Serpina1c (serine (or cysteine) peptidase inhibitor, clade A, member 1C): marker via orthology, IEA based on SERPINA1 (Hsa), Serpina1 (Rno)
- Cck (cholecystokinin): marker via orthology, IEA based on CCK (Hsa)
- Kmo (kynurenine 3-monooxygenase): implicated via orthology, IEA based on Kmo (Rno)
- Mtnr1b (melatonin receptor 1B): implicated via orthology, IEA based on Mtnr1b (Rno)
- Vwf (Von Willebrand factor): marker via orthology, IEA based on Vwf (Rno)
- Cx3cl1 (C-X3-C motif chemokine ligand 1): implicated via orthology, IEA based on Cx3cl1 (Rno)
- F3 (coagulation factor III, tissue factor): marker via orthology, IEA based on F3 (Hsa)

Further genes annotated to more specific terms (32):
- Selp (selectin, platelet)
- Serpinf2 (serine (or cysteine) peptidase inhibitor, clade F, member 2)
- Cxcl1 (C-X-C motif chemokine ligand 1)
- Nfkbia (nuclear factor of kappa light polypeptide gene enhancer in B cells inhibitor, alpha)
- Tlr9 (toll-like receptor 9)
- Arg1 (arginase, liver)
- Ctsb (cathepsin B)
- Cd59b (CD59b antigen)
- Calca (calcitonin/calcitonin-related polypeptide, alpha)
- Nos1 (nitric oxide synthase 1, neuronal)
- Tbxas1 (thromboxane A synthase 1, platelet)
- Tlr4 (toll-like receptor 4)
- Tlr2 (toll-like receptor 2)
- Mif (macrophage migration inhibitory factor (glycosylation-inhibiting factor))
- Il1b (interleukin 1 beta)
- Il17a (interleukin 17A)
- Il6 (interleukin 6)
- Cd59a (CD59a antigen)
- Rela (Rela proto-oncogene, NFKB subunit)
- Pdx1 (pancreatic and duodenal homeobox 1)
- Serpine1 (serine (or cysteine) peptidase inhibitor, clade E, member 1)
- Nos2 (nitric oxide synthase 2, inducible)
- Adcyap1 (adenylate cyclase activating polypeptide 1)
- Il1rn (interleukin 1 receptor antagonist)
- Mmp2 (matrix metallopeptidase 2)
- Btg2 (BTG anti-proliferation factor 2)
- Becn1 (beclin 1, autophagy related)
- Casp3 (caspase 3)
- Cd46 (CD46 antigen, complement regulatory protein)
- Tacr1 (tachykinin receptor 1)
- Cxcl2 (C-X-C motif chemokine ligand 2)
- Ccl2 (C-C motif chemokine ligand 2)
